# RP11-158I13.2

Organism: Homo sapiens
Source: miEAA, NPInter mature

microRNAs (1):
hsa-miR-106a-3p
